negative regulation of skeletal muscle tissue development (GO:0048642)
Homo sapiens, miEAA, GO Annotations indirect mature

microRNAs (27):
hsa-miR-24-3p, hsa-miR-211-5p, hsa-miR-15b-5p, hsa-miR-615-3p, hsa-miR-186-5p, hsa-miR-17-5p, hsa-miR-146a-5p, hsa-miR-744-5p, hsa-miR-185-5p, hsa-miR-130a-3p, hsa-miR-21-5p, hsa-miR-106a-5p, hsa-miR-590-5p, hsa-miR-29b-3p, hsa-miR-19b-3p, hsa-miR-574-3p, hsa-miR-324-3p, hsa-miR-122-5p, hsa-miR-663a, hsa-miR-29b-1-5p, hsa-miR-675-5p, hsa-miR-633, hsa-miR-183-5p, hsa-miR-196a-5p, hsa-miR-422a,
hsa-miR-93-5p, hsa-miR-144-3p
